Organism: Homo sapiens
Source: Enrichr library TargetScan microRNA 2017
Set type: predicted targets of a microRNA
Resource: http://www.targetscan.org/

Genes (506):
ABCD3, ABI2, ABTB3, ACACA, ACBD5, ACSS1, ACVR2B, ADAMTS5, ADAMTSL5, ADARB2, ADCY5, ADCY9, ADGRA1, AFAP1, AGER, AGFG1, AHNAK, AKAP5, AKT3, ALDH1A2, ALDH7A1, ALS2, ALS2CL, ANKH, ANKRD1,
ANKRD40, ANO10, ANO8, AP1S3, AP4M1, APLN, APOBEC3F, ARF1, ARHGAP29, ARHGAP32, ARIH1, ARSJ, ASB9, ASCC2, ASCL2, ASS1, ASTN2, ASXL1, ATAD2B, ATP10D, ATP11A, ATP6V1B2, ATPSCKMT, B3GALNT2, BARX1,
BBIP1, BCL2L13, BCL7A, BDH2, BDKRB2, BICRAL, BLCAP, BMP7, BMP8A, BMP8B, BNC2, BOK, BPNT2, C10orf88, C11orf58, C16orf82, C17orf58, C17orf78, C19orf12, C1QTNF3, C22orf46P, C5orf15, CACNA1C, CACNA1E, CACNG6,
CALN1, CAMK2A, CAMK2D, CASP10, CASP4, CAVIN2, CBLN1, CCDC152, CCDC77, CCRL2, CD200R1, CD6, CDC42BPA, CDH19, CDH6, CDK6, CDKAL1, CDKN2B, CELF3, CEP104, CHD9, CHMP1B, CLCC1, CLCN5, CLIP2,
CLTC, CLYBL, CMPK1, CNST, COA8, COQ7, COX19, CPM, CPSF6, CRX, CRYBA4, CXorf38, CYB561D1, CYP4F2, CYP4F3, CYREN, CYS1, DAB2IP, DBT, DCUN1D4, DCUN1D5, DDX3Y, DDX6, DENND10, DHDDS,
DIP2B, DISC1, DNAJB6, DOCK4, DPY19L3, DTNA, EEF2K, EIF5A2, EMP2, EMX1, ENPP6, EPB41, EPB41L5, EPHA7, EPHB2, EPM2AIP1, EYA1, FAAP100, FAM107A, FAM110D, FAM111A, FAM13A, FAM170B, FAM91A1, FARP1,
FAT1, FBLN1, FBN1, FBRSL1, FBXO28, FERMT3, FFAR4, FGF14, FGF23, FMN1, FMN2, FNDC9, FOXK1, FOXK2, FOXO1, FREM2, FUT4, FZD10, GABRB3, GAREM2, GDA, GFRA1, GIMAP6, GJC1, GNB1,
GNG2, GPR6, GREM1, GRID1, GRIN2A, GRIP2, GSPT1, H2AZ2, HACD4, HAUS2, HDAC10, HDC, HIPK2, HOXA10, HOXA3, HOXD11, HS6ST1, HS6ST3, HSD17B13, HSPB9, HTR2A, HUS1, IFI44L, IGDCC3, IGSF9,
IKBKE, IKZF1, IL33, INTS2, IQCE, IRF8, IRGQ, IRS2, ITGA3, JADE2, JCAD, JDP2, KATNIP, KCNAB2, KCNK10, KCNN3, KCTD12, KIAA0232, KIAA0513, KIAA1549, KIF26B, KLF4, KLF5, KREMEN1, KXD1,
LAIR1, LAMP1, LARP4B, LBH, LCN10, LDB2, LGALSL, LMAN1, LMNA, LMNTD1, LONRF2, LPA, LPGAT1, LRRC4, LRRIQ1, LSM12, LZTS1, MAML1, MAP1A, MAP2, MAP7, MAPK1IP1L, MAT2B, MBP, MCFD2,
MCTS1, MDM2, MED15, MED31, MESD, MFSD6, MGAT4A, MIA, MMD, MMP14, MORF4L1, MPV17L, MRPL19, MRPL36, MSRA, MTUS2, MTX3, MUC20, NDRG1, NELL2, NKAIN2, NLN, NONO, NOTCH1, NPB,
NR1I2, NRAS, NRGN, NRP1, NSG2, NSUN7, NT5C2, NTN1, OPHN1, OR2C3, ORC4, OTUD3, P2RY12, PABIR3, PACS2, PAG1, PAPPA, PBRM1, PCYOX1, PDIA4, PDK4, PDP2, PEAR1, PEF1, PEX12,
PFKFB2, PGAM5, PGM3, PHYH, PIERCE1, PIK3R3, PLCB4, PLCH1, PLCXD3, PLD5, PLD6, PLEKHA2, PLEKHA6, PLEKHG5, PLG, PLIN1, POLR2J3, POLR3H, POU3F1, POU4F1, POU6F1, PPIF, PPM1L, PPP2R2C, PRDM13,
PRDM2, PRICKLE2, PRKAR2B, PRKCA, PRKCQ, PRPF38B, PRPF4, PRR12, PRUNE2, PSMA5, PTPN2, PTPRS, PXDC1, PXDN, QKI, RAB33A, RAB3B, RABGEF1, RABL2A, RABL2B, RAD9B, RARA, RASIP1, RBPMS, RCAN2,
RCC2, RECQL, REV3L, RGS5, RGS6, RLIM, RNASE11, RNF169, RNF187, RNF222, RNGTT, RNLS, RNMT, RPH3A, RPL27A, RPL28, RPP30, RPS23, RSPO4, RUNDC1, RXFP3, S1PR5, SAR1B, SASH3, SDK1,
SEC23IP, SELPLG, SEPTIN8, SERBP1, SEZ6L2, SFMBT2, SH3PXD2B, SH3TC2, SHPK, SHROOM3, SIGLEC8, SIRAL2, SKI, SKIDA1, SLC11A1, SLC16A1, SLC18A2, SLC24A3, SLC25A29, SLC35A1, SLC35E2A, SLC35E2B, SLC35F4, SLC36A2, SLC66A1LP,
SMCR8, SMIM14, SNX27, SON, SOX14, SOX2, SPAG9, SPG7, SPRY4, SPTB, SREK1IP1, SRGAP1, SRSF1, SRSF10, SSX1, SSX2, SSX2B, SSX3, SSX4, SSX5, SSX7, STARD9, STC1, STC2, STK35,
STX3, SUGP2, SUPT7L, SYN2, SYT1, SYT2, TBC1D22A, TCF3, TCF4, TCL1A, TDRD10, TECPR2, TENM2, TFEC, TFPI, TGFB2, TGFBR3, TGM4, TK2, TMEM105, TMEM140, TMEM143, TMEM215, TMEM234, TMEM252,
TMEM263, TMEM41A, TMEM45B, TMEM61, TMOD2, TNFRSF10D, TNFSF13B, TNNI1, TNS3, TPRG1L, TRARG1, TREM1, TRIAP1, TRIOBP, TSHZ1, TSPAN12, TSSK1B, TTN, UBE4B, UCHL5, UNC13A, UNC5B, UQCRQ, USP13, USP31,
VAPA, VAPB, VASH1, VASN, WBP4, WIPI2, XXYLT1, ZDHHC3, ZFTRAF1, ZMIZ2, ZMYND19, ZNF250, ZNF276, ZNF384, ZNF385B, ZNF418, ZNF470, ZNF483, ZNF516, ZNF543, ZNF555, ZNF626, ZNF648, ZNF662, ZNF680,
ZNF786, ZNF81, ZNF814, ZNF91, ZNRF1, ZZEF1

Gene set: hsa-miR-1282
